Organism: Mus musculus
Source: MSigDB 2026.2.Mm, GO molecular function

Members (11):
Slc6a6 Slc36a2 Slc7a14 Slc36a1 Slc6a8 Slc6a12 Slc6a13 Slc32a1 Slc6a1 Nherf1 Slc6a11

Set: GOMF_GAMMA_AMINOBUTYRIC_ACID_TRANSMEMBRANE_TRANSPORTER_ACTIVITY
gamma-aminobutyric acid transmembrane transporter activity
Exact source: GO:0015185
